Relations of Homo sapiens WASF4P in curated interaction databases, through Pathway Commons

WASF4P interacts with TCF4 (BioGRID) [PMID 25609649].